Organism: Homo sapiens
Source: Harmonizome dataset Pathway Commons Protein-Protein Interactions
Set type: interacting protein
Association: protein-protein associations from low-throughput or high-throughput protein-protein interaction data
Measurement: association by data aggregation

Genes (96):
ACADM, ADH5, ADNP, ARID4A, ARID4B, ARID5B, BBX, BCL11A, BCL11B, BEND3, BRMS1, BRMS1L, CDK2AP1, CDYL, CHD3, CHD4, CSNK2A1, CSNK2B, CTBP1, DNTTIP1, EBF1, EHMT2, ELAVL1, EMSY, ESD,
GATA1, GATAD1, GATAD2A, GATAD2B, GSE1, HDAC1, HDAC2, HDIP1, HMG20A, HMG20B, IDH2, IKZF1, IKZF2, ING1, ING2, KDM1A, KDM5A, KPNA1, KPNA3, KPNA4, KPNA6, LYST, MBD2, MBD3, MIDEAS,
MIER1, MIER2, MIER3, MTA1, MTA2, MTA3, PFDN2, PFDN5, PFDN6, PHF12, PHF21A, PWWP2A, RB1, RBBP4, RBBP7, RCOR1, RCOR2, RCOR3, RERE, RREB1, SAP130, SAP30, SAP30L, SIN3A, SIN3B,
SINHCAF, SMAD1, SMAD4, SUDS3, TBL1XR1, TNRC18, TRERF1, TRMT61A, VBP1, WDR5, ZBTB2, ZMYM2, ZMYM3, ZMYND8, ZNF217, ZNF512B, ZNF516, ZNF592, ZNF609, ZNF687, ZNF827

Gene list: ZNF521
zinc finger protein 521.  (NCBI Entrez Gene Database, 25925)
Link: http://www.ncbi.nlm.nih.gov/gene/25925
